GW830365A
Homo sapiens, DSigDB

Evidence: kinase inhibitor profiling, GSK panel

Targets (6):
- AURKA (aurora kinase A): 6.14% of control activity at 1uM
- AURKC (aurora kinase C): -4.4% of control activity at 1uM
- CSF1R (colony stimulating factor 1 receptor): 3.02% of control activity at 1uM
- IKBKE (inhibitor of nuclear factor kappa B kinase subunit epsilon): 4.83% of control activity at 1uM
- KIT (KIT proto-oncogene, receptor tyrosine kinase): 5.78% of control activity at 1uM
- PDGFRA (platelet derived growth factor receptor alpha): 5.02% of control activity at 1uM; 9.93% of control activity at 1uM
